Set: MP_ABNORMAL_CIRCULATING_LIPID_LEVEL
Species: Mus musculus
Database: MSigDB 2026.2.Mm, Mammalian Phenotype Ontology
Description: anomalous concentrations of fat-soluble substances (molecules composed of carbon and hydrogen and are characteristically insoluble in water) in the blood
Exact source: MP:0003949

Members (1316):
1700008P02Rik, 2010003K11Rik, Aak1, Abca1, Abca7, Abca8b, Abcb11, Abcb4, Abcc2, Abcc6, Abcd3, Abcg2, Abcg5, Abcg8, Abhd14a, Abhd15, Abhd5, Abhd8, Acacb, Acadl, Acads, Acan, Acbd3, Acbd5, Acd,
Acot11, Acot12, Acot13, Acot5, Acox1, Acsl5, Acsm3, Acss1, Actb, Actr6, Adamts16, Adck2, Adcy10, Adcy2, Adcyap1, Adgrf5, Adipoq, Adipor1, Adipor2, Adra1b, Adss2, Aebp1, Agl, Agmo, Agpat2,
Agrp, Agt, Agtr2, Agtrap, Ahrr, Ahsg, Aida, Aifm3, Ak4, Akap7, Akap9, Akp3, Akr1b7, Alad, Aldh2, Aldoc, Alg8, Alg9, Alms1, Alox5, Amacr, Ampd2, Anapc15, Angptl3, Angptl4,
Angptl6, Angptl8, Ank2, Ankrd11, Ankrd26, Ano8, Anp32b, Anxa3, Ap1m2, Ap2a2, Ap4e1, Ap4m1, Apc, Apmap, Apoa1, Apoa2, Apoa4, Apoa5, Apob, Apobec1, Apoc1, Apoc2, Apoc3, Apoc4, Apoe,
Apof, Apol6, Apom, Aqp1, Aqp3, Aqp7, Aqp8, Aqp9, Arf3, Arhgap22, Arhgdia, Arhgef38, Arhgef4, Arid3a, Armc3, Armc5, Arrb2, Arrdc3, Arv1, Asic1, Aspm, Aspn, Asxl1, Asxl2, Atad2b,
Atad3a, Atg2b, Atg4b, Atn1, Atp10a, Atp11c, Atp13a3, Atp1a1, Atp8b1, Atxn2, Atxn7l2, Avpr1a, Avpr1b, Baat, Bag3, Banp, Baz1b, Bbs12, Bbs2, Bbs4, Bbs5, Bbs9, Bcat2, Bco1, Bcorl1,
Becn1, Bend7, Bhlhe40, Bhmt, Bloc1s1, Bloc1s2, Bltp3b, Bmal1, Bnip3, Boc, Brd2, Brd7, Brwd1, Bscl2, Bsnd, Btbd16, Btbd9, Bzw2, C1ql4, C1qtnf1, C1qtnf12, C1qtnf2, C2cd4b, C2cd5, C3,
C3ar1, C4bp, C5ar1, Cacfd1, Cacna1b, Cacna2d3, Cacng3, Camsap3, Cap2, Cat, Cav1, Cavin1, Cbl, Cblif, Cbx6, Cc2d1b, Ccdc120, Ccdc18, Ccdc77, Ccdc80, Ccdc92, Ccdc93, Ccl2, Ccl9, Ccnq,
Ccny, Cd22, Cd27, Cd36, Cdc20b, Cdc42, Cdca7l, Cdca8, Cdh9, Cdk12, Cdk15, Cdk4, Cdkn1a, Cdkn1b, Ceacam16, Ceacam2, Ceacam23, Cebpa, Cebpb, Celf4, Cenph, Cenpo, Cep19, Ces1d, Ces1g,
Ces2a, Cfap119, Chd7, Chn1, Chrm3, Chrna7, Ciart, Cib2, Cibar1, Cidea, Cideb, Cidec, Cisd2, Clcn1, Clcn2, Clcnkb, Cldn12, Cldn19, Cldn23, Cldn7, Clock, Clpp, Clps, Cmklr2, Cmpk2,
Cnot3, Cnot6l, Cnpy2, Cnr1, Coa3, Cog2, Col11a2, Col18a1, Col4a5, Col6a3, Col9a2, Col9a3, Colec10, Copg1, Coq8a, Cox10, Cox14, Cpe, Cps1, Cpt1a, Cpt1c, Cracdl, Crbn, Crebbp, Crebrf,
Crh, Crhr1, Crhr2, Crispld2, Crtc1, Crtc2, Crtc3, Crygs, Csf2, Csmd3, Csnk1g3, Csnk2a2, Cspg4, Cstb, Ct45a, Ctf1, Cth, Ctsa, Cul3, Cxcl14, Cxcl9, Cyb561, Cyb5d1, Cyb5r4, Cybrd1,
Cygb, Cyp11a1, Cyp11b1, Cyp11b2, Cyp17a1, Cyp19a1, Cyp27a1, Cyp2c23, Cyp2c70, Cyp4b1, Cyp7a1, Cyp8b1, Cyth3, D630045J12Rik, Dap, Dars2, Dbh, Dbi, Dbn1, Dbnl, Dctn4, Dcun1d3, Ddx51, Defb14, Dennd5b,
Dgat1, Dgat2, Dgki, Dgkk, Dguok, Dhcr24, Dhcr7, Dhrs7b, Dhtkd1, Dhx30, Dhx40, Diaph3, Dicer1, Dio1, Dip2b, Dkk3, Dlg4, Dlk1, Dll1, Dmxl2, Dnajc15, Dnajc2, Dnajc7, Dnajc9, Dnase2b,
Dnmt3a, Dntt, Dop1b, Dpp9, Dpy19l3, Drd2, Dsg1c, Dtx1, Duox2, Duoxa2, Dusp1, Dusp16, Dusp26, Dusp3, Dusp7, Dym, Dync1i2, E130308A19Rik, Echdc1, Ecrg4, Ecscr, Edem1, Eftud2, Ehd2, Ehmt1,
Eif4e3, Elk3, Elk4, Elmod1, Elmod2, Elovl5, Elovl6, Emcn, Emid1, Enam, Enc1, Enho, Ensa, Entpd1, Entr1, Epb41l5, Epm2a, Eps15, Eps8l2, Epx, Ercc8, Ermn, Esco1, Esr1, Etv6,
Exph5, Ezh2, Fa2h, Fabp2, Fabp3, Fabp4, Fabp6, Fads1, Fam117b, Fam13a, Fam161a, Fam186b, Fam234b, Fam81b, Fam83g, Far2, Farp2, Fbf1, Fbxo10, Fbxo41, Fbxo9, Ffar1, Ffar2, Ffar4, Fgd4,
Fgd5, Fgf10, Fgf20, Fgf21, Fgf23, Fgl1, Fhip2b, Fhl1, Firrm, Fkbp5, Flvcr2, Fmo5, Fndc5, Fndc7, Foxa1, Foxa2, Foxa3, Foxo1, Foxo6, Fpr3, Frrs1, Fstl1, Fto, G0s2, G6pc1,
G6pc2, G6pc3, Gal, Galnt11, Galnt2, Gars1, Gatm, Gba1, Gc, Gcgr, Gck, Gda, Gde1, Gemin4, Gfm1, Gfpt1, Gfral, Ggps1, Ghr, Ghrhr, Gimap6, Gk, Glg1, Glra4, Gm20646,
Gm26330, Gm45837, Gm5127, Gm5134, Gm94, Gna11, Gnao1, Gnas, Gnmt, Gpam, Gpat3, Gpbar1, Gpd2, Gpihbp1, Gpld1, Gpr12, Gpr142, Gpr146, Gpr26, Gpr39, Gpr45, Gpr61, Gpr82, Gramd1b, Gramd1c,
Grhl3, Grid2, Grin2d, Grin3b, Grm3, Grxcr1, Gsk3a, Gstk1, Gt(ROSA)26Sor, Gtf2ird1, Gulo, Gusb, Gys2, H1f10, H3f3b, H6pd, Hadh, Hadha, Hbs1l, Heatr3, Heca, Hells, Hif1an, Hikeshi, Hilpda,
Hint2, Hmgcr, Hmgn1, Hmgn3, Hnf1a, Hnf4a, Hnrnpab, Hoxa2, Hpn, Hr, Hrh1, Hsd11b1, Hsd11b2, Hsd3b7, Hsf2bp, Hspa5, Hspb3, Htr2c, Ide, Ifitm1, Ift25, Ift43, Igf2bp2, Igfals, Igfbp3,
Iigp1c, Ikzf2, Il10, Il12a, Il13, Il17rc, Il1b, Il1rn, Il21r, Il25, Il2ra, Ilrun, Impact, Ing5, Inpp5k, Inppl1, Ins2, Insig1, Insr, Ints12, Ipo7, Irf8, Irgm1, Irgm2, Irs1,
Irs2, Itga8, Itgbl1, Jak1, Jakmip3, Jund, Kash5, Kat2b, Kat8, Kcna6, Kcne1, Kcne3, Kcnh3, Kcnk3, Kctd1, Kctd19, Kdm3a, Kics2, Kif13b, Kif18b, Kif26b, Kif2c, Kiss1r, Kit, Klb,
Klc2, Klf15, Klhl3, Klhl5, Kmt2b, Kpna1, Krt34, Krt7, Krtap17-1, Krtcap2, L3mbtl3, Lactb, Lama5, Lamb2, Larp1, Larp6, Lca5l, Lcat, Lcn2, Ldha, Ldlr, Ldlrap1, Lep, Lepr, Lgals7,
Lif, Lima1, Lipa, Lipc, Lipe, Lipg, Lipi, Llgl2, Lmf1, Lmna, Lmod3, Lncenc1, Lnpep, Lonp1, Lonrf3, Lpcat2, Lpcat3, Lpin1, Lpin2, Lpl, Lpp, Lrba, Lrig3, Lrp3, Lrp5,
Lrp6, Lrrfip1, Lrrk1, Lst1, Ltbp1, Ltk, Lyn, Lypd3, Lypla1, Lyplal1, Macroh2a2, Maf1, Malrd1, Map3k1, Map3k10, Marchf8, Marchf9, Mark2, Mark4, Mbtps1, Mc2r, Mc3r, Mc4r, Mchr1, Mcu,
Mdk, Mecp2, Med23, Megf6, Men1, Mettl16, Mettl22, Mettl6, Mfsd1, Mfsd2a, Mgat4a, Mgat4b, Mgll, Mgst1, Mia2, Micos13, Mier1, Miga2, Mindy1, Mir122, Mir22, Mir33, Mir378a, Mlxipl, Mmp8,
Mocos, Mogat2, Morc2a, Mpc2, Mpv17, Mpzl3, Mrap, Ms4a4d, Msi2, Mstn, Msto1, Msx1, mt-Tl1, Mta1, Mta3, Mtfmt, Mtor, Mttp, Muc2, Myh7b, Myo18b, Mysm1, Myzap, Nab1, Nab2,
Nadk2, Ncald, Ncapd3, Ncf1, Ncoa3, Ncoa6, Ncor1, Ndst3, Ndufa1, Ndufs1, Nedd4l, Neil1, Nelfcd, Nemf, Nepn, Nes, Neu2, Nexmif, Nfasc, Nfic, Nfkb1, Nfkbid, Ngdn, Nipa1, Nisch,
Nkx2-3, Nlgn2, Nmu, Nnt, Nodal, Nos1, Nos2, Nos3, Npc1, Npc1l1, Npcd, Nphp3, Npl, Npr1, Nptn, Npy1r, Npy2r, Npy5r, Npy6r, Nqo1, Nr0b1, Nr0b2, Nr1d1, Nr1h3, Nr1h4,
Nr2c2, Nr3c1, Nr3c2, Nr5a2, Nras, Nrxn1, Nrxn2, Nsf, Nsmce1, Nsun2, Ntf5, Ntrk2, Nuak2, Nucb2, Nucks1, Nup205, Nxn, Nxph4, Obp2a, Oca2, Oma1, Optn, Or4m1, Or9g4, Orm2,
Osbpl11, Osbpl8, Osm, Osmr, Ostm1, Otc, Otud3, Otud6a, Otud7b, Oxtr, P2rx7, P2ry13, Pabpc4, Pacrg, Padi3, Padi4, Pah, Pak1, Pak6, Palb2, Palm, Pank1, Park7, Parp4, Parvb,
Pax5, Pax7, Pbx3, Pcdh15, Pcdhb13, Pck1, Pck2, Pcmt1, Pcsk2, Pcsk5, Pcsk9, Pdcd6ip, Pde10a, Pde1a, Pde3b, Pdgfra, Pdgfrb, Pdia6, Pdk4, Pdpn, Pdyn, Pdzd8, Pdzk1, Peak1, Pemt,
Pex1, Pex11a, Pex2, Pex3, Pfas, Pgam5, Pgcka1, Pgrmc1, Phb1, Phf8, Phkb, Phrf1, Phyh, Piezo2, Pigh, Pik3c2a, Pik3c2g, Pik3cb, Pitpna, Pitpnc1, Pitpnm1, Pitx3, Pkn2, Pla2g10, Pla2g12b,
Pla2g15, Plaat1, Plaat3, Plac9, Plagl2, Plat, Plekhf2, Plekhh1, Plin1, Plin2, Plin5, Pllp, Plpp6, Pls3, Plscr3, Pltp, Plvap, Plxnc1, Pm20d1, Pmepa1, Pnlip, Pnpla2, Pnpla7, Pnpla8, Polr2h,
Pom121l2, Pomc, Pon1, Pon2, Pon3, Por, Ppa1, Ppara, Ppard, Pparg, Ppargc1a, Ppargc1b, Ppil3, Ppm1l, Ppme1, Ppp1r3b, Ppp1r3c, Ppp2r5c, Ppp5c, Prdm12, Prdx3, Prep, Prf1, Prkaa2, Prkab1,
Prkab2, Prkag2, Prkar2b, Prkra, Prlh, Prlhr, Prop1, Prr5, Psen1, Psg20, Psph, Ptcd1, Ptcd3, Ptgis, Ptpn23, Pttg1, Pycr1, Pycr2, Pygl, Rab28, Rab30, Rab33b, Rab36, Rab3gap2, Rab43,
Rab5a, Rab5c, Rad1, Rai1, Ralgapa1, Ralgapa2, Raly, Rapgef3, Rapsn, Rarres2, Rars2, Rasa3, Rasal3, Rbl2, Rbm14, Rbm20, Rbpj, Rec8, Reep1, Reg3g, Ren1, Resp18, Retreg3, Rexo2, Rfc1,
Rgp1, Rgs4, Rgs9, Rhag, Rhobtb1, Rhpn1, Rilpl2, Rint1, Rmrp, Rnf10, Rnf130, Rnf14, Rnf144b, Rnf145, Rnf169, Rnf180, Rnf25, Rnf7, Rock2, Rora, Rpa1, Rpia, Rpl26, Rpn2, Rras,
Rrm2b, Rsbn1, Rundc1, Runx1t1, Rwdd1, S2bpcox16, Saa3, Sag, Samd1, Samd4, Sar1b, Scarb1, Scd1, Scd2, Scg5, Scimp, Sclt1, Scnn1b, Scp2, Scrib, Scube3, Sdc1, Sdc2, Sdha, Sec14l2,
Sec16b, Sec24a, Sec61a1, Secisbp2l, Selenom, Selenov, Serac1, Serf1, Serpina12, Serpina3c, Serpina6, Serpinb2, Serpinb5, Serpine1, Sertad2, Setbp1, Setd1a, Setmar, Sgk1, Sgms2, Sgo1, Sh3tc1, Shh, Shkbp1, Shld1,
Sidt2, Sik1, Sik2, Sik3, Sirt2, Sirt3, Sirt6, Sirt7, Ska2, Sla2, Slain2, Slc10a2, Slc10a3, Slc10a6, Slc16a2, Slc23a2, Slc24a4, Slc25a21, Slc26a3, Slc27a5, Slc28a1, Slc29a3, Slc2a4, Slc2a8, Slc35f6,
Slc37a4, Slc38a10, Slc38a2, Slc39a8, Slc3a1, Slc40a1, Slc46a3, Slc4a4, Slc4a5, Slc51a, Slc52a3, Slc5a10, Slc5a2, Slc5a5, Slc6a3, Slc7a2, Slc9a3, Slc9a4, Slc9a9, Slco1b2, Sln, Slurp1, Slurp2, Smc5, Smc6,
Smpd1, Smpd3, Smyd2, Snap25, Snf8, Snorc, Snrk, Snx12, Snx15, Snx5, Snx6, Snx8, Soat1, Soat2, Sorbs2, Sox17, Sox21, Spart, Spp1, Spryd3, Sptbn1, Sptlc1, Sptlc2, Sqstm1, Srebf1,
Sst, Sstr1, St18, Stag1, Star, Stard10, Stard4, Steap4, Stk39, Strn, Stt3b, Stx2, Stx6, Susd6, Syce1l, Syk, Syne3, Synrg, Taco1, Tacr1, Taf2, Tagap1, Tars3, Tbc1d10a, Tbc1d22a,
Tbc1d4, Tbc1d5, Tbc1d9b, Tbl1xr1, Tbx19, Tbx22, Tcaim, Tchp, Tecr, Tex261, Tfec, Tgfa, Tgfb1, Tgfb1i1, Them5, Thrb, Thsd7b, Tial1, Tigit, Tlr2, Tlr5, Tm6sf2, Tm9sf3, Tm9sf4, Tmc7,
Tmem129, Tmem163, Tmem167, Tmem176a, Tmem203, Tmem205, Tmem237, Tmem248, Tmem35a, Tmem41b, Tmem42, Tmem51, Tmem68, Tmem87a, Tmem87b, Tmem9b, Tmprss15, Tnf, Tnfaip1, Tnfsf4, Tnik, Tnip1, Tnks, Tns2, Tox,
Tpcn2, Tpgs2, Tra2b, Trabd2b, Traf3, Trappc10, Trappc9, Trh, Trib2, Trim13, Trim56, Trim8, Trip13, Trmt1, Trmt10a, Trpc2, Trpm1, Trub2, Tsc22d3, Tsga13, Tshr, Tspan17, Ttbk1, Ttc17, Ttc28,
Ttc39b, Tub, Tuft1, Txndc11, Txndc5, Txnip, Tyk2, Uaca, Ubash3a, Ube2b, Ube2d1, Ube2j1, Ube2o, Ube3b, Ube3c, Ubiad1, Ubr1, Ucn, Ucn2, Ucp1, Ucp3, Uhmk1, Ulk3, Umod, Unc5cl,
Uox, Usp11, Usp12, Usp20, Usp24, Usp47, Usp53, Uts2, Vav2, Vav3, Vcp, Vgf, Vil1, Vkorc1l1, Vldlr, Vps33b, Wac, Wdfy2, Wdr27, Wdr41, Wdr45, Wdr47, Wdr53, Wdtc1, Wfs1,
Whrn, Wnk4, Wnt1, Wnt3a, Wnt4, Wrap53, Wrn, Wrnip1, Wwox, Xbp1, Xrcc5, Yae1d1, Ydjc, Ypel4, Ywhab, Zbtb22, Zbtb24, Zbtb32, Zc3h12c, Zc3h13, Zdhhc4, Zeb1, Zfand6, Zfp175, Zfp182,
Zfp202, Zfp280d, Zfp346, Zfp532, Zfp558, Zfp637, Zfp697, Zfp704, Zfp715, Zfp763, Zfp787, Zfp84, Zmym4, Zranb3, Zscan10, Zzef1
